Organism: Schizosaccharomyces pombe
Source: PomBase single-locus phenotype annotations

Genes whose perturbation gives this phenotype (1):
- ams2 (GATA-type transcription factor Ams2): ams2delta (deletion, transcript expression level) PMID:17452352

Phenotype: abolished histone RNA level oscillation during mitotic cell cycle
A gene expression phenotype in which the levels of RNAs that encode histones, which normally vary over the course of the mitotic cell cycle, remain constant. All RNAs encoding histones, or one or more specific histone RNA, may be affected.
Identifier: FYPO:0006411
Synonyms: abolished histone mRNA level oscillation during mitotic cell cycle; abolished histone RNA level fluctuation during mitotic cell cycle; abolished histone transcript level oscillation during mitotic cell cycle; abolished periodic expression of histone RNA during mitotic cell cycle; histone RNA level oscillation abolished during mitotic cell cycle
Parent terms: is a abnormal RNA level oscillation during mitotic cell cycle
